Organism: Danio rerio
Source: Alliance of Genome Resources disease annotations
Evidence codes: IEA electronic annotation

Associated genes (5):
- htr4 (5-hydroxytryptamine receptor 4): implicated via orthology, IEA based on Htr4 (Mmu)
- akap6 (A-kinase anchoring protein 6): implicated via orthology, IEA based on AKAP6 (Hsa)
- nr3c1 (nuclear receptor subfamily 3, group C, member 1 (glucocorticoid receptor)): implicated via orthology, IEA based on NR3C1 (Hsa)
- si:dkey-247m21.3 (si:dkey-247m21.3): implicated via orthology, IEA based on Htr4 (Mmu)
- igfals (insulin like growth factor binding protein, acid labile subunit): marker via orthology, IEA based on IGFALS (Hsa)

Disease: anorexia nervosa
An eating disorder characterized by refusal to maintain a healthy body weight, and an obsessive fear of gaining weight due to a distorted self image.
Identifier: DOID:8689
Synonyms: AN; ANON
Parent terms: is a eating disorder
